Pathway: pyrimidine nucleobases salvage I
Species: Saccharomyces cerevisiae
Database: YeastCyc, ConsensusPathDB

Genes (1):
FUR1
